PMC9382745-13048 2022 1014 MOESM1 ESM.xlsx-down 3D Vs Adherent cells-Unnamed 14
Homo sapiens, Enrichr library Rummagene signatures

Study: PMC9382745
Set type: gene sets mined from supplementary tables of open-access papers
Resource: https://rummagene.com/

Labelled down (48):
EPB41 CCNB1IP1 UBE3D NSD1 TRAP1 CEP57 NSD2 RNF169 PCNX2 ARSG INTS6L CASP8AP2 MAP3K5 SATB2 EPHA3 CCDC125 RALGAPA1 EIF3B KANSL1 PHIP SFMBT2 BCL7A INTS2 ZMYND11 ZNF362
CSPP1 FANCI NADK2 NAA25 PAIP2 ALG8 NRF1 NR3C2 INTU TUBA1C EIF4G3 FAM53B TBC1D14 SEC22A ALDH3A2 ATE1 ATXN7L1 CSNK1G1 AGGF1 SLC37A3 ATP9A NUP107 POC5
